GO term: glycerol-3-phosphate dehydrogenase (quinone) activity
Species: Aspergillus nidulans FGSC A4
Database: Gene Ontology annotations
Description: Catalysis of the reaction: sn-glycerol 3-phosphate + a quinone = glycerone phosphate + a quinol.
Identifier: GO:0004368
Parent terms: is a oxidoreductase activity, acting on the CH-OH group of donors, quinone or similar compound as acceptor
Aspect: molecular function
Evidence codes: IBA biological aspect of ancestor; IEA electronic annotation

Genes annotated directly (1):
- ANIA_01396 (glycerol-3-phosphate dehydrogenase GUT2): enables, IBA; IEA
